Organism: Homo sapiens
Source: Harmonizome dataset HMDB Metabolites of Enzymes
Set type: metabolite
Association: protein-metabolite associations by manual literature curation
Measurement: association by literature curation

Genes (34):
LPL, MGLL, LIPE, APOE, MOGAT2, LIPF, CES1, APOC3, APOA1, CPT1A, MTTP, LIPC, CD36, PNLIP, CPT2, APOA5, PNLIPRP2, CEL, MOGAT3, LIPA, CETP, DGAT1, P4HB, SLC27A1, MOGAT1,
LIPG, APOB, PLB1, PNPLA4, PNPLA3, APOA4, PNLIPRP1, CPT1B, DGAT2

Gene set: TG(18:0/20:4(8Z,11Z,14Z,17Z)/18:3(9Z,12Z,15Z))
Link: http://www.hmdb.ca/metabolites/HMDB45363
